Disease: lipid storage disease
Species: Mus musculus
Database: Alliance of Genome Resources disease annotations
Description: A lysosomal storage disease that involves the accumulation of harmful amounts of lipids (fats) in some of the body's cells and tissues.
Identifier: DOID:9455
Synonyms: inborn lipid storage disorder; lipidoses; Lipidosis; lipoidosis; lipoid storage diseas; steatosis
Parent terms: is a lipid metabolism disorder; is a lysosomal storage disease
Child terms with annotated genes: Farber lipogranulomatosis (1); Chanarin-Dorfman syndrome (6); lysosomal acid lipase deficiency (2); mucolipidosis (11); Siddiqi syndrome (2); Sjogren-Larsson syndrome (7); neuronal ceroid lipofuscinosis (27); sphingolipidosis (30); xanthomatosis (2); steatotic liver disease (268)
Further genes annotated only to more specific terms: 340
Evidence codes: IEA electronic annotation

Associated genes (5):
- Slc7a3 (solute carrier family 7 (cationic amino acid transporter, y+ system), member 3): implicated via orthology, IEA based on slc7a3a (Dre)
- Srebf1 (sterol regulatory element binding transcription factor 1): marker via orthology, IEA based on Srebf1 (Rno)
- Srebf2 (sterol regulatory element binding factor 2): marker via orthology, IEA based on Srebf2 (Rno)
- Arv1 (ARV1 homolog, fatty acid homeostasis modulator): implicated via orthology, IEA based on ARV1 (Sce)
- Fcgr2b (Fc receptor, IgG, low affinity IIb): marker via orthology, IEA based on Fcgr2b (Rno)
